# positive regulation of anterograde synaptic vesicle transport

Organism: Mus musculus
Source: Gene Ontology annotations
Aspect: biological process
Evidence codes: IBA biological aspect of ancestor; ISO sequence orthology

Any process that activates or increases the frequency, rate or extent of anterograde synaptic vesicle transport.

Genes annotated directly (2):
- Borcs5 (BLOC-1 related complex subunit 5): involved in, IBA
- Map2 (microtubule-associated protein 2): involved in, ISO

Identifier: GO:1903744
Synonyms: up regulation of anterograde synaptic vesicle transport; up-regulation of anterograde synaptic vesicle transport; upregulation of anterograde synaptic vesicle transport
Parent terms: is a positive regulation of vesicle transport along microtubule; is a positive regulation of synaptic vesicle transport; is a regulation of anterograde synaptic vesicle transport
Regulates: positively regulates anterograde synaptic vesicle transport
